Organism: Homo sapiens
Source: MSigDB 2026.2.Hs, Human Phenotype Ontology

Members (447):
AARS1, ABCD1, ACTL6B, ADGRL1, ADH5, ADNP, AGO1, AGO2, ALKBH8, AMOTL1, ANAPC1, ANKRD11, ANKRD17, AP2M1, AP3B2, APC2, ARID2, ARPC4, ARVCF, ASCC3, ASL, ASPM, ATM, ATP1A2, ATP1A3,
ATP6V0A1, ATP6V1A, ATP9A, ATXN7L3, AUTS2, BAP1, BAZ1B, BCKDK, BCL11A, BCORL1, BCR, BMPR1A, BRCA2, BRD4, BUD23, CABP4, CACHD1, CACNA1A, CACNA1B, CACNA1C, CACNA1H, CACNA2D1, CAMTA1, CAPRIN1, CARS1,
CASP2, CDC42BPB, CDH11, CDH2, CDK19, CDK8, CDKN1C, CDON, CELF2, CHD2, CHD3, CHD5, CHD7, CHD8, CHEK2, CHRNA2, CHRNA4, CHRNA7, CHRNB2, CIC, CLIP2, CLTC, CNKSR2, CNTNAP2, COMT,
CORO1A, CPLX1, CRBN, CRH, CRIPTO, CRKL, CSGALNACT1, CSNK2A1, CTCF, CTSH, CYFIP2, CYP27A1, DALRD3, DCDC2, DDB1, DEPDC5, DHCR7, DHDDS, DHTKD1, DISP1, DLG3, DLL1, DNAJC12, DNAJC30, DNM1,
DPH1, DPH2, DPYS, DRD4, DRD5, DTNA, DYNC1I2, DYRK1A, EBF3, EEF1A2, EHMT1, EIF2AK1, EIF4A2, EIF4H, ELFN1, ELN, EPCAM, FANCD2, FANCL, FBXO28, FERRY3, FGD1, FGF12, FGF8, FGFR1,
FGFR3, FKBP6, FLG, FLI1, FMR1, FOXG1, FOXH1, FOXP1, FRYL, FZR1, GABBR1, GABBR2, GABRA1, GABRA2, GABRA5, GABRB2, GABRB3, GABRG2, GALC, GALT, GAS1, GATA4, GBA1, GLI2, GLUD1,
GNAQ, GNB1, GNB5, GNE, GP1BB, GRIA1, GRIK2, GRIN2A, GRIN2D, GTF2I, GTF2IRD1, GTF2IRD2, GTF3C3, H4C5, HCN1, HCRT, HDAC4, HDAC8, HDC, HEPACAM, HERC2, HIRA, HLA-DQB1, HLA-DRB1, HMGA2,
HNRNPH2, HNRNPK, HNRNPR, HOXA2, HPD, HSPG2, IFNG, IGF1, IGF2, IQSEC1, IVD, JARID2, JMJD1C, JRK, KAT5, KAT8, KCNA2, KCNA4, KCNB1, KCNC2, KCNH5, KCNK3, KCNN2, KCNT1, KDM2B,
KDM3B, KDM4B, KDM6B, KICS2, KIF11, KIF14, KMT2B, KMT5B, KPNA3, KRAS, LAMP2, LGI3, LHCGR, LIMK1, LMAN2L, LRRC7, MAB21L1, MADD, MAGEL2, MAP1B, MAPK1, MARK2, MAU2, MCTP2, MDGA2,
MED12, MED12L, MED13, MED16, METTL27, MKRN3, MLH1, MLXIPL, MOG, MRPL39, MSH2, MSH6, MUTYH, MYT1L, NAA15, NAA60, NAV3, NBEA, NBN, NCF1, NDP, NECAP1, NEXMIF, NF1, NFIA,
NFIB, NIPA1, NIPA2, NIPBL, NKAP, NLGN1, NODAL, NOP56, NOTCH3, NPAP1, NPAT, NR2F1, NSD1, NSUN6, NTRK2, NUS1, OCRL, ODC1, OPHN1, OTC, P2RY11, PACS2, PAH, PANK2, PARS2,
PCDH19, PCGF2, PCNT, PDGFRB, PDZD8, PHF21A, PHIP, PIDD1, PIEZO2, PIK3CA, PLAG1, PLCH1, PMS1, PMS2, POGZ, POLA1, POLD1, POLE, PPFIA3, PPM1D, PPP1R12A, PPP1R21, PPP2CA, PPP2R5C, PPP3CA,
PRKAR1B, PRKCG, PRKD1, PRNP, PRR12, PSMB1, PTCH1, PTCHD1, PTEN, PUS7, PWAR1, PWRN1, RAD21, RAI1, REL, RERE, RFC2, RFX7, RIC1, RNU2-2, RPL17, RPS20, RPS6KC1, RREB1, RSRC1,
SATB2, SCAPER, SCN1A, SCN3A, SCN8A, SEC24C, SEMA3E, SEMA4A, SETBP1, SGSM3, SH2B1, SH3KBP1, SHH, SHMT2, SHOC2, SIM1, SIN3A, SIX3, SLC13A5, SLC1A2, SLC25A36, SLC2A1, SLC38A3, SLC6A1, SLC6A11,
SLC6A19, SLC6A8, SLC7A6OS, SLC9A7, SLF2, SLITRK1, SMARCA2, SMC1A, SMC3, SMC5, SMPD1, SNORD115-1, SNORD116-1, SNRPN, SOX5, SOX6, SPEN, SPG7, SPRED1, SPTAN1, SPTBN1, SRCAP, SRPX2, SRRM2, STAG2,
STEEP1, STIL, STS, STX1A, SUPT16H, SYNGAP1, SYNJ1, SZT2, TAF1, TANC2, TAOK1, TBC1D23, TBC1D24, TBCB, TBL1X, TBL2, TBX1, TBX2, TET3, TGFBR2, TGIF1, THRB, TIAM1, TIMM8A, TKT,
TLK2, TMCO1, TMEM270, TMEM67, TNFSF4, TNIK, TNPO2, TNRC6B, TPH2, TRAK1, TRAPPC14, TRIO, TSC1, TSC2, TSHB, TUBA1A, TUBB2B, TUBB3, TUBG1, UBA5, UBAP2L, UBE3A, UBE4A, UBR5, UFD1,
UFSP2, UGGT1, UPF3B, USP7, VPS37D, WAC, WBP11, WDR83OS, WSB2, XPO1, YME1L1, YWHAG, YY1, ZBTB20, ZDHHC9, ZFX, ZIC2, ZMIZ1, ZMYM2, ZMYM3, ZNF292, ZNF365

Set: HP_ATTENTION_DEFICIT_HYPERACTIVITY_DISORDER
Attention deficit hyperactivity disorder. Attention deficit hyperactivity disorder (ADHD) manifests at age 2-3 years or by first grade at the latest. The main symptoms are distractibility, impulsivity, hyperactivity, and often trouble organizing tasks and projects, difficulty going to sleep, and social problems from being aggressive, loud, or impatient. [https://orcid.org/0000-0002-0736-9199]
Exact source: HP:0007018
